pyrimidine-nucleoside phosphorylase activity
Sus scrofa, Gene Ontology annotations

Catalysis of the reaction: pyrimidine nucleoside + phosphate = pyrimidine + alpha-D-ribose 1-phosphate.

Identifier: GO:0016154
Parent terms: is a pentosyltransferase activity
Child terms with annotated genes: uridine phosphorylase activity (2); thymidine phosphorylase activity (1); deoxyuridine phosphorylase activity (1)
Aspect: molecular function
Evidence codes: IEA electronic annotation

Genes annotated directly (1):
- UPP2 (uridine phosphorylase 2): enables, IEA

Further genes annotated to more specific terms (1):
- UPP1 (uridine phosphorylase 1)
